Organism: Homo sapiens
Source: miEAA, NPInter mature

microRNAs (19):
hsa-miR-493-5p, hsa-miR-497-3p, hsa-miR-134-5p, hsa-miR-219a-5p, hsa-miR-5590-3p, hsa-miR-195-3p, hsa-miR-7-2-3p, hsa-miR-424-5p, hsa-miR-299-3p, hsa-miR-362-5p, hsa-miR-103a-2-5p, hsa-miR-335-3p, hsa-miR-3118, hsa-miR-500b-5p, hsa-miR-15b-5p, hsa-miR-16-1-3p, hsa-miR-4782-5p, hsa-miR-503-3p, hsa-miR-338-3p

microRNA set: NONHSAG052183
